Phenotype: mitochondrial genome maintenance: absent
Species: Saccharomyces cerevisiae S288C
Database: Saccharomyces Genome Database phenotype annotations
Description: The maintenance of a stable and complete mitochondrial genome.
Child terms with annotated genes: mitochondrial genome maintenance: absent (glycerol) (1)

Genes whose perturbation gives this phenotype (109):
- ABF2 (DNA-binding protein ABF2): null, classical genetics PMID:8441424; null, large-scale survey, complete loss of mtDNA PMID:25170845
- AEP3 (Aep3p): null, large-scale survey, complete loss of mtDNA PMID:25170845
- AFG3 (AAA family ATPase AFG3): null, large-scale survey, complete loss of mtDNA PMID:25170845
- ATP14 (F1F0 ATP synthase subunit h): null, large-scale survey, complete loss of mtDNA PMID:25170845
- ATP4 (F1F0 ATP synthase subunit 4): null, large-scale survey, complete loss of mtDNA PMID:25170845
- ATP5 (F1F0 ATP synthase subunit 5): null, large-scale survey, complete loss of mtDNA PMID:25170845
- BUD16 (putative pyridoxal kinase BUD16): null, large-scale survey, complete loss of mtDNA PMID:25170845
- CCM1 (Ccm1p): null, large-scale survey, complete loss of mtDNA PMID:25170845
- DIA4 (putative serine--tRNA ligase DIA4): null, large-scale survey, complete loss of mtDNA PMID:25170845
- EUG1 (protein disulfide isomerase EUG1): null, large-scale survey, complete loss of mtDNA PMID:25170845
- FZO1 (mitofusin): null, classical genetics, similar to the deletion mutant, mitochondrial nucleoids are not detected in contrast to wt cells tha PMID:9786948; null, classical genetics, mitochondrial nucleoids are not detected in the null mutant compared to wt cells that contain 25-50  PMID:9786948; null, classical genetics PMID:9685359; 1 more
- GEP3 (Gep3p): null, large-scale survey, complete loss of mtDNA PMID:25170845
- GEP5 (Gep5p): null, large-scale survey, complete loss of mtDNA PMID:25170845
- GRX5 (monothiol glutaredoxin GRX5): null, large-scale survey, complete loss of mtDNA PMID:25170845
- GTF1 (glutamyl-tRNA(Gln) amidotransferase subunit F): null, large-scale survey, complete loss of mtDNA PMID:25170845
- HEM14 (oxygen-dependent protoporphyrinogen oxidase): null, large-scale survey, complete loss of mtDNA PMID:25170845
- HMI1 (ATP-dependent 3'-5' DNA helicase): null, large-scale survey, complete loss of mtDNA PMID:25170845
- HSP82 (Hsp90 family chaperone HSP82): unspecified, classical genetics, complete loss of mtDNA PMID:37068581
- IBA57 (Iba57p): null, classical genetics PMID:18086897; null, large-scale survey, complete loss of mtDNA PMID:25170845
- IFM1 (translation initiation factor 2): reduction of function, classical genetics PMID:1935960
- IMG1 (mitochondrial 54S ribosomal protein bL19m IMG1): null, classical genetics PMID:8771712
- ISA2 (Isa2p): null, large-scale survey, complete loss of mtDNA PMID:25170845
- ISM1 (isoleucine--tRNA ligase ISM1): null, classical genetics, nonfermentable carbon source (ethanol/glycerol) PMID:7607232; reduction of function, classical genetics, nonfermentable carbon source (ethanol/glycerol) PMID:7607232; null, large-scale survey, complete loss of mtDNA PMID:25170845
- KAP123 (karyopherin KAP123): null, large-scale survey, complete loss of mtDNA PMID:25170845
- LCB5 (sphinganine kinase LCB5): null, large-scale survey, complete loss of mtDNA PMID:25170845
- MDJ1 (Mdj1p): null, large-scale survey, complete loss of mtDNA PMID:25170845
- MEF1 (Mef1p): reduction of function, classical genetics PMID:1935960; null, large-scale survey, complete loss of mtDNA PMID:25170845
- MEF2 (mitochondrial elongation factor MEF2): null, large-scale survey, complete loss of mtDNA PMID:25170845
- MET7 (tetrahydrofolate synthase): null, large-scale survey, complete loss of mtDNA PMID:25170845
- MGM1 (dynamin-related GTPase MGM1): reduction of function, classical genetics, phenotype is complemented when the long and short forms are coexpressed PMID:19505460
- MGM101 (Mgm101p): conditional, classical genetics, elevated temperature (37°C) PMID:10209025; conditional, classical genetics, elevated temperature (37°C), mitochondrial genome is lost at 37 deg C PMID:8346025; null, classical genetics PMID:8346025; 1 more
- MIP1 (DNA-directed DNA polymerase gamma MIP1): reduction of function, classical genetics, similar phenotype observed for mip1-D732N (human D930N, associated with Alpers disease) and mip1-K74 PMID:20883824; null, large-scale survey, complete loss of mtDNA PMID:25170845
- MRF1 (Mrf1p): null, large-scale survey, complete loss of mtDNA PMID:25170845
- MRH4 (ATP-dependent RNA helicase): null, classical genetics PMID:24206665; null, large-scale survey, complete loss of mtDNA PMID:25170845
- MRM1 (Mrm1p): null, large-scale survey, complete loss of mtDNA PMID:25170845
- MRP2 (mitochondrial 37S ribosomal protein uS14m MRP2): null, large-scale survey, complete loss of mtDNA PMID:25170845
- MRP20 (mitochondrial 54S ribosomal protein uL23m MRP20): null, classical genetics, mitochondrial genome is lost PMID:1544898; null, large-scale survey, complete loss of mtDNA PMID:25170845
- MRP21 (mitochondrial 37S ribosomal protein bS21m MRP21): null, classical genetics, mitochondrial genome is lost PMID:9528754; null, large-scale survey, complete loss of mtDNA PMID:25170845
- MRP51 (mitochondrial 37S ribosomal protein bS1m MRP51): null, classical genetics, mitochondrial genome is lost PMID:9528754; null, large-scale survey, complete loss of mtDNA PMID:25170845
- MRP7 (mitochondrial 54S ribosomal protein bL27m MRP7): null, large-scale survey, complete loss of mtDNA PMID:25170845
- MRPL11 (mitochondrial 54S ribosomal protein uL10m MRPL11): null, large-scale survey, complete loss of mtDNA PMID:25170845
- MRPL16 (mitochondrial 54S ribosomal protein uL16m MRPL16): null, classical genetics PMID:7478995; null, large-scale survey, complete loss of mtDNA PMID:25170845
- MRPL17 (mitochondrial 54S ribosomal protein mL46 MRPL17): null, large-scale survey, complete loss of mtDNA PMID:25170845
- MRPL20 (mitochondrial 54S ribosomal protein mL58 MRPL20): null, classical genetics PMID:2183197; null, large-scale survey, complete loss of mtDNA PMID:25170845
- MRPL23 (mitochondrial 54S ribosomal protein uL13m MRPL23): null, large-scale survey, complete loss of mtDNA PMID:25170845
- MRPL24 (mitochondrial 54S ribosomal protein bL28m MRPL24): null, large-scale survey, complete loss of mtDNA PMID:25170845
- MRPL25 (mitochondrial 54S ribosomal protein mL59 MRPL25): null, large-scale survey, complete loss of mtDNA PMID:25170845; null, classical genetics, loss of mitochondrial DNA PMID:33093184
- MRPL27 (mitochondrial 54S ribosomal protein mL41 MRPL27): null, large-scale survey, complete loss of mtDNA PMID:25170845
- MRPL31 (mitochondrial 54S ribosomal protein mL60 MRPL31): null, large-scale survey, complete loss of mtDNA PMID:25170845
- MRPL32 (mitochondrial 54S ribosomal protein bL32m MRPL32): null, large-scale survey, complete loss of mtDNA PMID:25170845
- MRPL35 (mitochondrial 54S ribosomal protein mL38 MRPL35): null, large-scale survey, complete loss of mtDNA PMID:25170845
- MRPL37 (mitochondrial 54S ribosomal protein mL54 MRPL37): null, large-scale survey, complete loss of mtDNA PMID:25170845
- MRPL38 (mitochondrial 54S ribosomal protein uL14m MRPL38): null, large-scale survey, complete loss of mtDNA PMID:25170845
- MRPL4 (mitochondrial 54S ribosomal protein uL29m MRPL4): null, classical genetics, mitochondrial genome is lost PMID:7828914
- MRPL40 (mitochondrial 54S ribosomal protein uL24m MRPL40): null, large-scale survey, complete loss of mtDNA PMID:25170845
- MRPL51 (mitochondrial 54S ribosomal protein mL43 MRPL51): null, large-scale survey, complete loss of mtDNA PMID:25170845
- MRPL6 (mitochondrial 54S ribosomal protein uL6m MRPL6): null, large-scale survey, complete loss of mtDNA PMID:25170845
- MRPL7 (mitochondrial 54S ribosomal protein uL5m MRPL7): null, large-scale survey, complete loss of mtDNA PMID:25170845
- MRPL8 (mitochondrial 54S ribosomal protein bL17m MRPL8): null, classical genetics PMID:2183197; null, large-scale survey, complete loss of mtDNA PMID:25170845
- MRPL9 (mitochondrial 54S ribosomal protein uL3m MRPL9): null, large-scale survey, complete loss of mtDNA PMID:25170845
- MRPS12 (mitochondrial 37S ribosomal protein uS12m MRPS12): null, large-scale survey, complete loss of mtDNA PMID:25170845
- MRPS16 (mitochondrial 37S ribosomal protein bS16m MRPS16): null, large-scale survey, complete loss of mtDNA PMID:25170845
- MRPS28 (mitochondrial 37S ribosomal protein uS15m MRPS28): null, large-scale survey, complete loss of mtDNA PMID:25170845
- MRPS5 (mitochondrial 37S ribosomal protein uS5m MRPS5): null, large-scale survey, complete loss of mtDNA PMID:25170845
- MRPS8 (mitochondrial 37S ribosomal protein uS8m MRPS8): null, large-scale survey, complete loss of mtDNA PMID:25170845
- MRX14 (mitochondrial 54S ribosomal protein bL34m MRX14): null, large-scale survey, complete loss of mtDNA PMID:25170845
- MSD1 (aspartate--tRNA ligase MSD1): null, large-scale survey, complete loss of mtDNA PMID:25170845
- MSE1 (glutamate--tRNA ligase MSE1): null, classical genetics, nonfermentable carbon source (ethanol/glycerol) PMID:7607232; reduction of function, classical genetics, nonfermentable carbon source (ethanol/glycerol) PMID:7607232; null, large-scale survey, complete loss of mtDNA PMID:25170845
- MSF1 (phenylalanine--tRNA ligase): null, large-scale survey, complete loss of mtDNA PMID:25170845
- MSH1 (mismatch repair ATPase MSH1): null, large-scale survey, complete loss of mtDNA PMID:25170845
- MSK1 (lysine--tRNA ligase MSK1): reduction of function, classical genetics, nonfermentable carbon source (ethanol/glycerol) PMID:2016746; null, large-scale survey, complete loss of mtDNA PMID:25170845
- MSR1 (arginine--tRNA ligase MSR1): null, classical genetics, nonfermentable carbon source (ethanol/glycerol) PMID:7607232; reduction of function, classical genetics, nonfermentable carbon source (ethanol/glycerol) PMID:7607232; null, large-scale survey, complete loss of mtDNA PMID:25170845
- MSW1 (tryptophan--tRNA ligase MSW1): null, large-scale survey, complete loss of mtDNA PMID:25170845
- MSY1 (tyrosine--tRNA ligase MSY1): null, classical genetics PMID:3315228; null, large-scale survey, complete loss of mtDNA PMID:25170845
- MTG1 (putative GTPase MTG1): null, large-scale survey, complete loss of mtDNA PMID:25170845
- MTG2 (putative GTPase MTG2): null, classical genetics PMID:15591131; null, large-scale survey, complete loss of mtDNA PMID:25170845
- MTM1 (Mtm1p): null, large-scale survey, complete loss of mtDNA PMID:25170845
- NAM2 (leucine--tRNA ligase NAM2): null, large-scale survey, complete loss of mtDNA PMID:25170845
- OCT1 (metalloendopeptidase): null, large-scale survey, complete loss of mtDNA PMID:25170845
- PET100 (Pet100p): null, large-scale survey, complete loss of mtDNA PMID:25170845
- PIF1 (DNA helicase PIF1): null, classical genetics, complete loss of mtDNA, assayed by qPCR PMID:38752483; reduction of function, classical genetics, complete loss of mtDNA, assayed by qPCR PMID:38752483
- PPT2 (holo-): null, large-scale survey, complete loss of mtDNA PMID:25170845
- QRI5 (mitochondrial 37S ribosomal protein mS38 QRI5): null, large-scale survey, complete loss of mtDNA PMID:25170845
- QRI7 (putative N(6)-L-threonylcarbamoyladenine synthase): null, classical genetics, mitochondrial genome is lost PMID:19578062; null, large-scale survey, complete loss of mtDNA PMID:25170845
- RML2 (mitochondrial 54S ribosomal protein uL2m RML2): null, large-scale survey, complete loss of mtDNA PMID:25170845
- RNR4 (ribonucleotide-diphosphate reductase subunit RNR4): null, large-scale survey, complete loss of mtDNA PMID:25170845
- RPL1B (60S ribosomal protein uL1 RPL1B): null, large-scale survey, complete loss of mtDNA PMID:25170845
- RPO41 (DNA-directed RNA polymerase): null, large-scale survey, complete loss of mtDNA PMID:25170845
- RRF1 (Rrf1p): null, large-scale survey, complete loss of mtDNA PMID:25170845
- RRG1 (Rrg1p): null, large-scale survey, complete loss of mtDNA PMID:25170845
- RRG7 (Rrg7p): null, large-scale survey, complete loss of mtDNA PMID:25170845
- RRG8 (Rrg8p): null, large-scale survey, complete loss of mtDNA PMID:25170845
- RSM18 (mitochondrial 37S ribosomal protein bS18m RSM18): null, large-scale survey, complete loss of mtDNA PMID:25170845
- RSM19 (mitochondrial 37S ribosomal protein uS19m RSM19): null, large-scale survey, complete loss of mtDNA PMID:25170845
- RSM22 (tRNA methyltransferase RSM22): null, large-scale survey, complete loss of mtDNA PMID:25170845
- RSM23 (mitochondrial 37S ribosomal protein mS29 RSM23): null, large-scale survey, complete loss of mtDNA PMID:25170845
- RSM27 (mitochondrial 37S ribosomal protein mS33 RSM27): null, large-scale survey, complete loss of mtDNA PMID:25170845
- RSM7 (mitochondrial 37S ribosomal protein uS7m RSM7): null, large-scale survey, complete loss of mtDNA PMID:25170845
- SLM5 (asparagine--tRNA ligase SLM5): null, large-scale survey, complete loss of mtDNA PMID:25170845
- SOV1 (Sov1p): null, large-scale survey, complete loss of mtDNA PMID:25170845
- SSQ1 (Hsp70 family ATPase SSQ1): null, large-scale survey, complete loss of mtDNA PMID:25170845
- SUV3 (ATP-dependent RNA helicase SUV3): null, large-scale survey, complete loss of mtDNA PMID:25170845
- SWS2 (mitochondrial 37S ribosomal protein uS13m SWS2): null, large-scale survey, complete loss of mtDNA PMID:25170845
- tL(UAA)Q (tRNA-Leu): null, classical genetics PMID:12524521
- TUF1 (translation elongation factor Tu): null, large-scale survey, complete loss of mtDNA PMID:25170845
- VPS45 (Vps45p): null, large-scale survey, complete loss of mtDNA PMID:25170845
- YDR114C (uncharacterized protein): null, large-scale survey, complete loss of mtDNA PMID:25170845
- YOR199W: null, large-scale survey, complete loss of mtDNA PMID:25170845
- YTA12 (m-AAA protease subunit YTA12): null, large-scale survey, complete loss of mtDNA PMID:25170845
